microRNA set: RNF43
Species: Homo sapiens
Database: miEAA, miRTarBase mature

microRNAs (2):
hsa-miR-335-5p, hsa-miR-550a-5p
